Gene list: pitcher
Species: Homo sapiens
Database: Harmonizome dataset TISSUES Text-mining Tissue Protein Expression Evidence Scores
Description: A modified leaf of a pitcher plant in which the hollowed petiole and base of the blade form an elongated receptacle. (BRENDA Tissue and Enzyme Source Ontology, BTO_0001069)
Set type: tissue
Association: protein-tissue associations from automated text-mining of biomedical literature
Measurement: association by text-mining

Genes (24):
PIGY, RBBP9, KCNK6, PGA3, PGA4, NOTCH1, WRNIP1, KIN, AKR7A2, AMY1B, AMY1C, AMY1A, SIGLEC10, SCNN1G, LRPAP1, NBPF10, TES, PGK1, ATP11A, PRRC2A, SDF4, ATP12A, ATP4A, MB
